# FAD-AMP lyase (cyclizing) activity

Organism: Sus scrofa
Source: Gene Ontology annotations
Aspect: molecular function
Evidence codes: EXP inferred from experiment; IEA electronic annotation

Catalysis of the reaction: FAD = AMP + H+ + riboflavin cyclic-4',5'-phosphate.

Genes annotated directly (1):
- TKFC (triokinase and FMN cyclase): enables, EXP PMID:7831203; IEA

Identifier: GO:0034012
Parent terms: is a cyclase activity; is a phosphorus-oxygen lyase activity
